Gene set: PMC3430588-1477-3155-10-16-S3.pdf-20-PROP1 PROP1
Species: Homo sapiens
Database: Enrichr library Rummagene transcription factors
Study: PMC3430588
Set type: gene sets mined from supplementary tables of open-access papers
Resource: https://rummagene.com/

Genes (23):
- HIP1R (huntingtin interacting protein 1 related)
- BNIP3 (BCL2 interacting protein 3)
- MMP15 (matrix metallopeptidase 15)
- BRI3 (brain protein I3)
- NAT2 (N-acetyltransferase 2)
- CORO1B (coronin 1B)
- HDAC5 (histone deacetylase 5)
- MMAB (metabolism of cobalamin associated B)
- LAMA1 (laminin subunit alpha 1)
- LPAR5 (lysophosphatidic acid receptor 5)
- BIK (BCL2 interacting killer)
- SNX10 (sorting nexin 10)
- TRAM1 (translocation associated membrane protein 1)
- GBA1 (glucosylceramidase beta 1)
- HEXA (hexosaminidase subunit alpha)
- DOCK8 (dedicator of cytokinesis 8)
- PCDHGA7 (protocadherin gamma subfamily A, 7)
- GAPDH (glyceraldehyde-3-phosphate dehydrogenase)
- IL17RC (interleukin 17 receptor C)
- RRAGD (Ras related GTP binding D)
- NAT1 (N-acetyltransferase 1)
- FASN (fatty acid synthase)
- GSTM4 (glutathione S-transferase mu 4)
